Organism: Gallus gallus
Source: Gene Ontology annotations
Aspect: biological process
Evidence codes: IEA electronic annotation; ISS sequence or structural similarity

Genes annotated directly (1):
- PLN (phospholamban): involved in, ISS; IEA

Genes annotated directly: involved in, IEA (5):
ID2, KCND2, MC3R, NCOA2, USP2

GO term: locomotor rhythm
The rhythm of the locomotor activity of an organism during its 24 hour activity cycle.
Identifier: GO:0045475
Parent terms: is a locomotory behavior; is a circadian behavior
